# uridine kinase activity

Organism: Saccharomyces cerevisiae S288C
Source: Gene Ontology annotations
Aspect: molecular function
Evidence codes: IBA biological aspect of ancestor; IEA electronic annotation; IMP mutant phenotype; RCA reviewed computational analysis

Catalysis of the reaction: ATP + uridine = ADP + UMP.

Genes annotated directly (2):
- DAS2 (putative uridine kinase DAS2): enables, IEA
- URK1 (uridine kinase URK1): enables, IMP PMID:10501935; IEA; IBA; RCA (part of pyrimidine ribonucleotide salvage; occurs in cytosol; has input uridine; has input ATP(4-); has output hydron); 2 more

Identifier: GO:0004849
Synonyms: uridine phosphokinase activity
Parent terms: is a nucleoside kinase activity
